# RHO GTPases activate IQGAPs

Organism: Homo sapiens
Source: miEAA, miRPathDB Reactome mature

microRNAs (11):
- hsa-miR-30c-5p
- hsa-miR-200a-5p
- hsa-miR-1276
- hsa-miR-506-5p
- hsa-miR-21-3p
- hsa-miR-183-3p
- hsa-miR-224-5p
- hsa-miR-624-3p
- hsa-miR-885-5p
- hsa-miR-586
- hsa-miR-29b-3p
